# PD231337

Organism: Homo sapiens
Source: Probes & Drugs

Targets (18):
- FFP: biochemical pActivity 4.6
- RORC (RAR related orphan receptor C): biochemical pActivity 4.93
- DNAB: biochemical pActivity 5.51
- ALDH1A1 (aldehyde dehydrogenase 1 family member A1): biochemical pActivity 4.6
- AGTR1 (angiotensin II receptor type 1): biochemical pActivity 5.68
- CYP2C19 (cytochrome P450 family 2 subfamily C member 19): biochemical pActivity 4.95
- BLA(TEM-2): cellular pActivity 5.05
- TGR: biochemical pActivity 6.5
- LMNA (lamin A/C): biochemical pActivity 4.6
- PKM (pyruvate kinase M1/2): biochemical pActivity 4.75
- CYP2C9 (cytochrome P450 family 2 subfamily C member 9): biochemical pActivity 5.45
- TLR9 (toll like receptor 9): cellular pActivity 5.33
- RAD51 (RAD51 recombinase): biochemical pActivity 6.31
- CYP3A4 (cytochrome P450 family 3 subfamily A member 4): biochemical pActivity 4.65
- CYP2D6 (cytochrome P450 family 2 subfamily D member 6 (gene/pseudogene)): biochemical pActivity 4.65
- HPGD (15-hydroxyprostaglandin dehydrogenase): biochemical pActivity 4.6
- MAPT (microtubule associated protein tau): biochemical pActivity 4.53
- CYP1A2 (cytochrome P450 family 1 subfamily A member 2): biochemical pActivity 4.85
